# PMC5369137 F1

Organism: Homo sapiens
Source: Enrichr library PFOCR Pathways 2023
Set type: genes read from a pathway figure of a published paper
Resource: https://pfocr.wikipathways.org/

Genes (12):
ABCB1A, CYP3A4, CYP2C65, CES1, CYP2C9, CYP2C66, ABCB1, CES1D, CYP2B10, CYP2B6, CYP2C19, CYP1A2

Study: PMC5369137
